UACC257
Homo sapiens, Harmonizome dataset CCLE Cell Line Gene CNV Profiles

Set type: cell line
Association: gene-cell line associations by copy number variation of gene across cell lines
Measurement: copy number variation by microarray

High copy number (337):
LINC00443, TMTC2, PELI1, ELOVL4, TTK, LCA5, HPCAL1, BRAP, TENT5A, PHETA1, NAV3, SH2B3, SLC41A2, ALDH1L2, SH3BGRL2, IRAK1BP1, HMGN3-AS1, CKAP4, TCP11L2, NUAK1, MIR4497, TRPV4, TCHP, GLTP, GIT2,
C12orf76, ANKRD13A, SNHG5, SNORD50B, SNORD50A, SYNCRIP, PRSS35, RIPPLY2, CEP162, MRAP2, TBX18, SNX14, PHIP, HMGN3, NT5DC3, NT5E, DOCK10, RWDD2A, PGM3, ME1, DOP1A, RPL6, OAS1, OAS3, OAS2,
RPH3A, CCDC63, PPP1CC, HVCN1, LINC00485, ASCL1, VHRT, MYL2, HTR1B, ATXN2, IBTK, PAH, WASHC4, MIR3922, HSP90B1, UQCC6, MIR3652, TDG, TTC41P, FOXN4, FICD, SART3, ISCU, CMKLR1, WSCD2,
ACACB, TMEM263, MTERF2, LHX5, SDSL, POLR3B, PLBD2, SDS, FAM222A, FAM222A-AS1, LINC01621, IFT81, CFAP73, SLC8B1, RITA1, DDX54, DRC10, TPCN1, METTL25, USP30-AS1, MMAB, SVOP, DAO, ALKBH2, USP30,
UNG, MVK, SSH1, CYB5R4, UBE3D, SNAP91, LOC100505978, C12orf75, RIC8B, RFX4, LOC100287944, MAPKAPK5-AS1, ADAM1A, ALDH2, TBX5-AS1, TBX5, ERP29, TMEM116, CUX2, ANAPC7, TCTN1, FAM86DP, TPBG, HCFC2, NFYB,
PTPRG-AS1, APPL2, CORO1C, TMEM119, SELPLG, ASCL4, PRDM4, PWP1, NAA25, RASAL1, CRY1, DTX1, TRAFD1, RBM19, KCTD10, UBE3B, BCKDHB, MIR620, RPS5, TBX3, ATP2A2, RAD9B, ARPC3, PPTC7, FAM216A,
GPN3, VPS29, MIR4472-2, LINC00698, PEBP1, WSB2, RFC5, VSIG10, CEP15, FEZF2, GLT8D2, SUDS3, HTR1E, CGA, ZNF292, LOC728739, HECTD4, KCNC2, EID3, MAGI1-AS1, MED13L, LRIG1, MAGI1, MAPKAPK5, CEP83,
ACAD10, PLXNC1, EBLN2, MAP1LC3B2, LINC00173, LINC00870, NOS1, NOPCHAP1, COL12A1, MIR4272, LOC100506804, COX7A2, CNTN3, CDC50A, SHQ1, ADAMTS9, PROK2, GPR27, MIR1284, EIF4E3, GXYLT2, PPP4R2, KBTBD8, SUCLG2, LMBRD1,
RYBP, PTPN11, SNTN, PRICKLE2-AS3, THOC7, C3orf49, PRICKLE2-AS2, PSMD6-AS2, PRICKLE2-AS1, LINC00994, ATXN7, KSR2, ROBO1, SPRING1, RNFT2, HRK, GBE1, ABTB3, MYO1H, SRRM4, ADAMTS9-AS2, FOXP1, SLC25A26, SYNPR-AS1, SYNPR,
FBXO21, TESC, PSMD6, FILIP1, ZNF717, PRICKLE2, PDZRN3, CADM2-AS2, TAFA4, COL9A1, COL19A1, SENP6, MIR3136, TMF1, TAOK3, UBA3, FRMD4B, MYO6, CHST11, FAM135A, RIMS1, TAFA1, KRR1, GLIPR1, SLC25A51P1,
EOGT, DLG2, LMOD3, ARL6IP5, ROBO2, KCNQ5-AS1, VGLL3, EEF1A1, SLC17A5, CD109, OGFRL1, OOEP, KHDC3L, DDX43, SDHAF4, LGSN, IMPG1, KHDC1L, DPPA5, KHDC1, MIR30C2, MIR30A, LINC00472, CGAS, MTO1,
P2RX7, MIR548A2, MIR4282, TXNRD1, PTPRG, SMAP1, HNF1A-AS1, HNF1A, OASL, C12orf43, KCNQ5, B3GAT2, MIR4498, RAB35, NUP107, ACADS, KHDRBS2, PTP4A1, PHF3, SPPL3, UNC119B, MIR4700, MLEC, CABP1, POP5,
MITF, RPLP0, GCN1, FAM153A, SLC35E3, PXN-AS1, PXN, CADPS, FHIT, COX6A1, TRIAP1, RNF10, PLA2G1B, SIRT4, MSI1, NRAV, COQ5, SRSF9, GATC, DYNLL1, ADGRB3, MDM2, CPM, CADM2, PTPRB,
PTPRR, KCNMB4, BEST3, MIR3913-1, LRRC10, MIR3913-2, CCT2, FRS2, CNOT2, CWF19L2, RAB3IP, FBXW8

Low copy number (213):
MIR3621 LRRC26 GRIN1 AIP PITPNM1 CYLC2 ACSL3 NUMBL TRPM3 LAMC3 CYTOR SCHIP1 LRRC4C IQCJ-SCHIP1 MARCHF8 IGLL3P CAMKK2 P2RX4 CRYBB2P1 SERPINB11 RAN ANAPC5 TCTN2 SNRNP35 LOC729737
MIR3908 RILPL1 TMED2 DDX55 RILPL2 KMT5A STX2 KLK15 MLXIP ZFC3H1 THAP2 MORN3 OGFOD2 MIR4304 ARL6IP4 MTRFR CDK2AP1 EIF2B1 MIR5700 CEP83-DT FAABTP MRS2P2 TBC1D15 DIABLO B3GNT4
VPS33A ATP6V0A2 ORAI1 LINC01257 IL31 C12orf42 ZNF84 ZNF140 PSMD9 TSPAN8 RAB21 PITPNM2 LOC100507091 BCL7A MPHOSPH9 SETD1B LINC01089 RNF34 LRRC43 METAP2 HAL ELK3 MIR331 MIR3685 CLIP1-AS1
CLIP1 HPD HIP1R TRHDE-AS1 DENR HCAR1 HCAR3 CCDC62 SNORA49 SBNO1 NR2C1 KRT19P2 MIR492 NDUFA12 GTF2H3 FZD10 FZD10-AS1 LOC100130238 EP400P1 GALNT9 DDX51 NOC4L RHOF ABCB9 TMEM120B
USP44 LTA4H CCDC38 ZCCHC8 LRCOL1 VPS37B HCAR2 RSRC2 MIR4303 MIR1251 CDK17 MIR135A2 LOC100190940 AMDHD1 PLD5 FBRSL1 CCDC92 PIWIL1 KDM2B ZNF10 TRHDE MIR5188 UBC DHX37 KNTC1
EP400 SFSWAP MMP17 CFAP251 PUS1 ZNF664 DNAH10 ZNF26 SNRPF NTN4 OR4A47 AACS IL1RAP LGR5 P2RX2 RFLNA ULK1 LINC00939 ZNF605 ATXN7L3B LINC00943 SLC15A4 ZNF268 SH3GL2 VEZT
STAB2 LOC100507377 OR4C3 LOC100128554 LUM KERA CCER1 EPYC SYCP3 TMEM236 NEDD1 OR4X2 OR4X1 OR4S1 OR4B1 AGBL2 FNBP4 MIR511 LOC440117 LINC00944 CLLU1-AS1 CLLU1 PLEKHG7 DCN LINC00615
SPIC SCARB1 TMCC3 PGAM5 MRC1 C1QTNF4 KBTBD4 PTPMT1 FAM180B NDUFS3 MTCH2 OR4C45 UTP20 ARL1 SLC17A8 MYBPC1 MIR3612 NUP160 SLC9A7P1 CHFR MRPL42 SOCS2 SOCS2-AS1 BTG1 GAS2L3
CHPT1 NCOR2 GOLGA3 LOC643770 TMPO-AS1 MIR618 MIR4699 COL18A1 NUDT4 DEPDC4 SCYL2 LINC00507 FGD6
